TG(20:3(5Z,8Z,11Z)/18:3(6Z,9Z,12Z)/24:1(15Z))
Homo sapiens, Harmonizome dataset HMDB Metabolites of Enzymes

Link: http://www.hmdb.ca/metabolites/HMDB51159
Set type: metabolite
Association: protein-metabolite associations by manual literature curation
Measurement: association by literature curation

Genes (34):
- APOA1 (apolipoprotein A1)
- APOA4 (apolipoprotein A4)
- APOA5 (apolipoprotein A5)
- APOB (apolipoprotein B)
- APOC3 (apolipoprotein C3)
- APOE (apolipoprotein E)
- CD36 (CD36 molecule (CD36 blood group))
- CEL (carboxyl ester lipase)
- CES1 (carboxylesterase 1)
- CETP (cholesteryl ester transfer protein)
- CPT1A (carnitine palmitoyltransferase 1A)
- CPT1B (carnitine palmitoyltransferase 1B)
- CPT2 (carnitine palmitoyltransferase 2)
- DGAT1 (diacylglycerol O-acyltransferase 1)
- DGAT2 (diacylglycerol O-acyltransferase 2)
- LIPA (lipase A, lysosomal acid type)
- LIPC (lipase C, hepatic type)
- LIPE (lipase E, hormone sensitive type)
- LIPF (lipase F, gastric type)
- LIPG (lipase G, endothelial type)
- LPL (lipoprotein lipase)
- MGLL (monoglyceride lipase)
- MOGAT1 (monoacylglycerol O-acyltransferase 1)
- MOGAT2 (monoacylglycerol O-acyltransferase 2)
- MOGAT3 (monoacylglycerol O-acyltransferase 3)
- MTTP (microsomal triglyceride transfer protein)
- P4HB (prolyl 4-hydroxylase subunit beta)
- PLB1 (phospholipase B1)
- PNLIP (pancreatic lipase)
- PNLIPRP1 (pancreatic lipase related protein 1)
- PNLIPRP2 (pancreatic lipase related protein 2 (gene/pseudogene))
- PNPLA3 (patatin like domain 3, 1-acylglycerol-3-phosphate O-acyltransferase)
- PNPLA4 (patatin like domain 4, phospholipase and triacylglycerol lipase)
- SLC27A1 (solute carrier family 27 member 1)
